Organism: Homo sapiens
Source: Harmonizome dataset DisGeNET Gene-Disease Associations
Set type: disease
Association: gene-disease associations curated from genetic association studies
Measurement: genetic association by data aggregation from genome-wide association and other genetic association studies

Genes (13):
ACD, ARR3, CASR, CD19, CD22, CSF3, CXADR, KMT2A, NR1I3, PRKAR1A, SCT, SPG7, TRIM13

Gene list: Refractory Acute Lymphoblastic Leukemia
Link: https://www.disgenet.org/browser/0/1/0/C4521228
